Organism: Homo sapiens
Source: miEAA, miRTarBase mature

microRNAs (43):
hsa-miR-5698, hsa-miR-6512-3p, hsa-miR-6850-3p, hsa-miR-4668-5p, hsa-miR-6739-5p, hsa-miR-4432, hsa-miR-6849-3p, hsa-miR-508-5p, hsa-miR-8057, hsa-miR-6501-3p, hsa-miR-451b, hsa-miR-4438, hsa-miR-4252, hsa-miR-6807-5p, hsa-miR-7151-3p, hsa-miR-6733-5p, hsa-miR-4284, hsa-miR-4696, hsa-miR-891a-3p, hsa-miR-8485, hsa-miR-6504-3p, hsa-miR-7703, hsa-miR-6499-3p, hsa-miR-24-3p, hsa-miR-6890-3p,
hsa-miR-1292-3p, hsa-miR-3920, hsa-miR-3153, hsa-miR-4261, hsa-miR-204-3p, hsa-miR-1227-3p, hsa-miR-10b-3p, hsa-miR-136-5p, hsa-miR-4646-5p, hsa-miR-29a-5p, hsa-miR-663b, hsa-miR-766-3p, hsa-miR-4772-3p, hsa-miR-4793-3p, hsa-miR-4789-3p, hsa-miR-5693, hsa-miR-661, hsa-miR-6720-5p

microRNA set: ZNF730
